Organism: Homo sapiens
Source: Harmonizome dataset HMDB Metabolites of Enzymes
Set type: metabolite
Association: protein-metabolite associations by manual literature curation
Measurement: association by literature curation

Genes (34):
- LIPF (lipase F, gastric type)
- APOC3 (apolipoprotein C3)
- CEL (carboxyl ester lipase)
- MGLL (monoglyceride lipase)
- CPT1B (carnitine palmitoyltransferase 1B)
- CETP (cholesteryl ester transfer protein)
- PNLIPRP2 (pancreatic lipase related protein 2 (gene/pseudogene))
- MOGAT2 (monoacylglycerol O-acyltransferase 2)
- DGAT2 (diacylglycerol O-acyltransferase 2)
- LIPG (lipase G, endothelial type)
- APOB (apolipoprotein B)
- MTTP (microsomal triglyceride transfer protein)
- CPT2 (carnitine palmitoyltransferase 2)
- PNPLA4 (patatin like domain 4, phospholipase and triacylglycerol lipase)
- PNLIP (pancreatic lipase)
- DGAT1 (diacylglycerol O-acyltransferase 1)
- APOA1 (apolipoprotein A1)
- PNPLA3 (patatin like domain 3, 1-acylglycerol-3-phosphate O-acyltransferase)
- PNLIPRP1 (pancreatic lipase related protein 1)
- LIPC (lipase C, hepatic type)
- SLC27A1 (solute carrier family 27 member 1)
- LIPE (lipase E, hormone sensitive type)
- APOA5 (apolipoprotein A5)
- LIPA (lipase A, lysosomal acid type)
- APOE (apolipoprotein E)
- APOA4 (apolipoprotein A4)
- CD36 (CD36 molecule (CD36 blood group))
- P4HB (prolyl 4-hydroxylase subunit beta)
- CES1 (carboxylesterase 1)
- LPL (lipoprotein lipase)
- PLB1 (phospholipase B1)
- MOGAT3 (monoacylglycerol O-acyltransferase 3)
- MOGAT1 (monoacylglycerol O-acyltransferase 1)
- CPT1A (carnitine palmitoyltransferase 1A)

Gene set: TG(20:5(5Z,8Z,11Z,14Z,17Z)/14:0/22:6(4Z,7Z,10Z,13Z,16Z,19Z))
Link: http://www.hmdb.ca/metabolites/HMDB55687
